GO term: carboxylic acid transport
Species: Escherichia coli K-12
Database: Gene Ontology annotations
Description: The directed movement of carboxylic acids into, out of or within a cell, or between cells, by means of some agent such as a transporter or pore. Carboxylic acids are organic acids containing one or more carboxyl (COOH) groups or anions (COO-).
Identifier: GO:0046942
Parent terms: is a organic acid transport
Child terms with annotated genes: sulfur amino acid transport (16); beta-alanine transport (1); dicarboxylic acid transport (18); monocarboxylic acid transport (44); sialic acid transport (2); aromatic amino acid transport (9); branched-chain amino acid transport (11); L-amino acid transport (60); gamma-aminobutyric acid transport (1); glycine transport (4); ornithine transport (2); phenylalanine transport (7); threonine transport (6); diaminopimelate transport (2); alanine transport (4); serine transport (6); D-amino acid transport (8); carboxylic acid transmembrane transport (89)
Aspect: biological process
Evidence codes: IEA electronic annotation; IGI genetic interaction; IMP mutant phenotype

Genes annotated directly (4):
- panF (pantothenate:Na(+) symporter): involved in, IEA
- aaeA (aromatic carboxylic acid efflux pump membrane fusion protein): acts upstream of or within, IGI with aaeB PMID:15489430
- aaeB (aromatic carboxylic acid efflux pump subunit AaeB): acts upstream of or within, IMP PMID:15489430 | involved in, IEA
- actP (acetate/glycolate:cation symporter): involved in, IEA

Further genes annotated to more specific terms (132):
- abgT (p-aminobenzoyl glutamate:H(+) symporter)
- acrA (multidrug efflux pump membrane fusion lipoprotein AcrA)
- acrB (multidrug efflux pump RND permease AcrB)
- acrD (multidrug efflux pump RND permease AcrD)
- adiC (arginine:agmatine antiporter)
- alaE (L-alanine exporter)
- argO (L-arginine exporter)
- argT (lysine/arginine/ornithine ABC transporter periplasmic binding protein)
- aroP (aromatic amino acid:H(+) symporter AroP)
- artI (putative ABC transporter periplasmic binding protein ArtI)
- artJ (L-arginine ABC transporter periplasmic binding protein)
- artM (L-arginine ABC transporter membrane subunit ArtM)
- artP (L-arginine ABC transporter ATP binding subunit)
- artQ (L-arginine ABC transporter membrane subunit ArtQ)
- bcr (multidrug efflux pump Bcr)
- brnQ (branched chain amino acid transporter BrnQ)
- btsT (pyruvate:H(+) symporter)
- cadB (lysine:cadaverine antiporter)
- cstA (pyruvate transporter CstA)
- cycA (D-serine/alanine/glycine:H(+)symporter)
- cydC (heme ABC transporter subunit CydC)
- cydD (heme ABC transporter subunit CydD)
- cyuP (L-cysteine importer)
- dauA (aerobic C4-dicarboxylate transporter DauA)
- dctA (C4 dicarboxylate/orotate:H(+) symporter)
- dcuA (C4-dicarboxylate transporter DcuA)
- dcuB (anaerobic C4-dicarboxylate transporter DcuB)
- dcuC (anaerobic C4-dicarboxylate transporter DcuC)
- dcuD (putative transporter DcuD)
- dgoT (D-galactonate:H(+) symporter)
- dsdX (D-serine transporter)
- eamA (cysteine/O-acetylserine exporter EamA)
- eamB (cysteine/O-acetylserine exporter EamB)
- emrA (multidrug efflux pump membrane fusion protein EmrA)
- emrB (multidrug efflux pump membrane subunit EmrB)
- emrK (tripartite efflux pump membrane fusion protein EmrK)
- emrY (tripartite efflux pump membrane subunit EmrY)
- exuT (hexuronate transporter)
- fadD (long-chain-fatty-acid--CoA ligase)
- fadL (long-chain fatty acid outer membrane channel/bacteriophage T2 receptor)
- focA (formate channel FocA)
- focB (formate channel FocB)
- frlA (fructoselysine/psicoselysine transporter)
- gabP (4-aminobutanoate:H(+) symporter)
- glcA (glycolate/lactate:H(+) symporter GlcA)
- glnH (L-glutamine ABC transporter periplasmic binding protein)
- glnP (L-glutamine ABC transporter membrane subunit)
- glnQ (L-glutamine ABC transporter ATP binding subunit)
- gltI (glutamate/aspartate ABC transporter periplasmic binding protein)
- gltJ (glutamate/aspartate ABC transporter membrane subunit GltJ)
- gltK (glutamate/aspartate ABC transporter membrane subunit GltK)
- gltL (glutamate/aspartate ABC transporter ATP binding subunit)
- gltP (glutamate/aspartate : H(+) symporter GltP)
- gltS (glutamate:sodium symporter)
- gntP (fructuronate transporter)
- gntT (high-affinity gluconate transporter)
- gntU (low-affinity gluconate transporter)
- hisJ (histidine ABC transporter periplasmic binding protein)
- hisM (lysine/arginine/ornithine ABC transporter/histidine ABC transporter, membrane subunit HisM)
- hisP (lysine/arginine/ornithine ABC transporter/histidine ABC transporter, ATP binding subunit)
- hisQ (lysine/arginine/ornithine ABC transporter/histidine ABC transporter, membrane subunit HisQ)
- idnT (L-idonate/5-ketogluconate/gluconate transporter)
- kdgT (2-dehydro-3-deoxy-D-gluconate:H(+) symporter)
- leuE (leucine exporter)
- lgoT (galactonate:H(+) symporter)
- livF (branched chain amino acid/phenylalanine ABC transporter ATP binding subunit LivF)
- livG (branched chain amino acid/phenylalanine ABC transporter ATP binding subunit LivG)
- livH (branched chain amino acid/phenylalanine ABC transporter membrane subunit LivH)
- livJ (branched chain amino acid/phenylalanine ABC transporter periplasmic binding protein)
- livK (L-leucine/L-phenylalanine ABC transporter periplasmic binding protein)
- livM (branched chain amino acid/phenylalanine ABC transporter membrane subunit LivM)
- lldP (lactate/glycolate:H(+) symporter LldP)
- lysO (L-lysine/thialysine exporter)
- lysP (lysine:H(+) symporter)
- mdtA (multidrug efflux pump membrane fusion protein MdtA)
- mdtB (multidrug efflux pump RND permease subunit MdtB)
- mdtC (multidrug efflux pump RND permease subunit MdtC)
- mdtE (multidrug efflux pump membrane fusion protein MdtE)
- mdtF (multidrug efflux pump RND permease MdtF)
- mdtM (multidrug efflux pump/bile salt:H(+) antiporter/Na(+):H(+) antiporter/K(+):H(+) antiporter)
- metI (L-methionine/D-methionine ABC transporter membrane subunit)
- metN (L-methionine/D-methionine ABC transporter ATP binding subunit)
- metQ (L-methionine/D-methionine ABC transporter membrane anchored binding protein)
- mhpT (3-hydroxyphenylpropionate/3-hydroxycinnamate:H(+) symporter)
- mngA (2-O-alpha-mannosyl-D-glycerate specific PTS enzyme II)
- mtr (tryptophan:H(+) symporter Mtr)
- nanC (N-acetylneuraminate outer membrane channel)
- nanT (N-acetylneuraminate:H(+) symporter)
- nirC (nitrite transporter NirC)
- nlpA (lipoprotein-28)
- pheP (phenylalanine:H(+) symporter PheP)
- potE (putrescine transporter PotE)
- proP (osmolyte:H(+) symporter ProP)
- proV (glycine betaine ABC transporter ATP binding subunit ProV)
- proW (glycine betaine ABC transporter membrane subunit ProW)
- proX (glycine betaine ABC transporter periplasmic binding protein ProX)
- putP (proline:Na(+) symporter)
- rhtA (L-threonine/L-homoserine exporter)
- rhtB (L-homoserine/L-homoserine lactone/L-threonine exporter)
- rhtC (L-threonine exporter)
- satP (acetate/succinate:H(+) symporter)
- sdaC (L-serine:H(+) symporter)
- shiA (shikimate:H(+) symporter)
- sstT (serine/threonine:Na(+) symporter)
- tcyJ (cystine ABC transporter periplasmic binding protein)
- tcyL (cystine ABC transporter membrane subunit)
- tcyN (cystine ABC transporter ATP binding subunit)
- tcyP (cystine/sulfocysteine:cation symporter)
- tdcC (threonine/serine:H(+) symporter TdcC)
- thrP (threonine/serine:H(+) symporter ThrP)
- tnaB (tryptophan:H(+) symporter TnaB)
- tolC (outer membrane channel TolC)
- ttdT (L-tartrate:succinate antiporter)
- tyrP (tyrosine:H(+) symporter)
- ulaA (L-ascorbate specific PTS enzyme IIC component)
- ulaB (L-ascorbate specific PTS enzyme IIB component)
- ulaC (L-ascorbate specific PTS enzyme IIA component)
- ydcO (putative transport protein YdcO)
- yddG (amino acid exporter YddG)
- ydgI (putative arginine:ornithine antiporter)
- yfdC (inner membrane protein YfdC)
- ygaH (L-valine exporter, YgaH component)
- ygaZ (L-valine exporter, YgaZ component)
- ygbN (putative transporter YgbN)
- ygiS (putative deoxycholate binding periplasmic protein)
- yiaM (2,3-diketo-L-gulonate:Na(+) symporter - membrane subunit)
- yijE (cystine exporter)
- yjeH (L-methionine/branched chain amino acid exporter)
- yjhF (putative transporter YjhF)
- yjjB (putative succinate exporter YjjB)
- yjjP (putative succinate exporter YjjP)
- ytfR (galactofuranose ABC transporter putative ATP binding subunit)
